Organism: Candidozyma auris
Source: Gene Ontology annotations
Aspect: biological process
Evidence codes: IEA electronic annotation

Genes annotated directly (3):
- B9J08_000298: acts upstream of or within, IEA
- CJI97_000299: acts upstream of or within, IEA
- CJI97_001289: acts upstream of or within, IEA

GO term: allantoin catabolic process
The chemical reactions and pathways resulting in the breakdown of allantoin, (2,5-dioxo-4-imidazolidinyl)urea.
Identifier: GO:0000256
Synonyms: allantoin assimilation; allantoin breakdown; allantoin catabolism; allantoin degradation
Parent terms: is a allantoin metabolic process; is a catabolic process
